Organism: Mus musculus
Source: miEAA, miRTarBase mature

microRNAs (8):
- mmu-miR-1264-3p
- mmu-miR-126a-5p
- mmu-miR-1897-5p
- mmu-miR-1933-3p
- mmu-miR-27a-3p
- mmu-miR-27b-3p
- mmu-miR-532-3p
- mmu-miR-673-5p

microRNA set: Pcdhb5
